Organism: Homo sapiens
Source: miEAA, miRTarBase mature

microRNAs (4):
- hsa-miR-19b-2-5p
- hsa-miR-19a-5p
- hsa-miR-19b-1-5p
- hsa-miR-2052

microRNA set: TNFAIP6
